Structure: embryonic precursor cell of adult muscle
Species: Drosophila melanogaster
Database: Alliance of Genome Resources curated wild-type expression
Description: Cell persisting from the embryonic stage that contributes to the adult musculature. During metamorphosis, myoblasts aggregate and fuse together to form the adult muscle either on the remnants of larval muscles or independently on the newly forming adult epidermis (Bate, 1993).
Identifier: FBbt:00003232
Synonyms: adult muscle precursor cell; adult myoblast
Parent terms: is a myoblast; is a trunk mesoderm derivative
Child terms with annotated genes: adepithelial cell (33); thoracic adult muscle precursor cell (30); abdominal adult muscle precursor cell (6)

Genes expressed here (11):
- twi (twist): (embryonic stage 16, immunohistochemistry) PMID:20463031; (embryonic stage 15, immunohistochemistry) PMID:20463031; 4 more
- bib (big brain): (embryonic stage 13, immunohistochemistry) PMID:9367444
- ewg (erect wing): (pupal stage P5(i), immunohistochemistry) PMID:9012497; (pupal stage P7, immunohistochemistry) PMID:9012497; 4 more
- zfh1 (Zn finger homeodomain 1): (embryonic stage, RNA in situ) PMID:1680377; (embryonic stage 15, immunohistochemistry) PMID:20463031; 1 more
- Su(H) (Suppressor of Hairless): (pupal stage P5(ii), RNA in situ) PMID:1617730; (pupal stage P6, RNA in situ) PMID:1617730
- Him (Holes in muscle): (prepupal stage P4(ii), in situ reporter) PMID:19324085; (pupal stage P5, in situ reporter) PMID:19324085; 10 more
- ap (apterous): (pupal stage P6, in situ reporter) PMID:11076753; (pharate adult stage P9, in situ reporter) PMID:11076753; 13 more
- CadN (Cadherin-N): (third instar larval stage, immunohistochemistry) PMID:9247265
- ct (cut): (embryonic stage 15, immunohistochemistry) PMID:20463031
- Vrp1 (Verprolin 1): (embryonic stage 11, RNA in situ) PMID:17419994
- vg (vestigial): (embryonic stage 16, immunohistochemistry) PMID:11740944; (embryonic stage 12, immunohistochemistry) PMID:11740944; 4 more

Further genes annotated to more specific terms (40):
- ena (enabled)
- blow (blown fuse)
- Act88F (Actin 88F)
- Bsg (Basigin)
- btl (breathless)
- htl (heartless)
- lbe (ladybird early)
- sty (sprouty)
- sing (singles bar)
- Abl (Abl tyrosine kinase)
- nocte (no circadian temperature entrainment)
- mbc (myoblast city)
- slou (slouch)
- how (held out wings)
- lms (lateral muscles scarcer)
- CG43658 (uncharacterized protein)
- Ten-a (Tenascin accessory)
- Mhc (Myosin heavy chain)
- Poxm (Pox meso)
- E(spl)m6-BFM (Enhancer of split m6, Bearded family member)
- Rbfox1 (RNA-binding Fox protein 1)
- Ama (Amalgam)
- Scr (Sex combs reduced)
- org-1 (optomotor-blind-related-gene-1)
- Ten-m (Tenascin major)
- nop5 (nop5)
- nkd (naked cuticle)
- pigs (pickled eggs)
- Alk (Anaplastic lymphoma kinase)
- kirre (kin of irre)
- Kr (Kruppel)
- mid (midline)
- sd (scalloped)
- wb (wing blister)
- Argk1 (Arginine kinase 1)
- pnt (pointed)
- mew (multiple edematous wings)
- Nrt (Neurotactin)
- stumps (stumps)
- rn (rotund)
